Selvigaltin
Homo sapiens, Probes & Drugs

Targets (5):
- CG-1B: biochemical pActivity 6.39
- LGALS1 (galectin 1): biochemical pActivity 5.5
- LGALS3 (galectin 3): biochemical pActivity 7.6
- LGALS8 (galectin 8): biochemical pActivity 5.05
- LGALS9 (galectin 9): biochemical pActivity 5.75
